Kinase: FGFR1 (fibroblast growth factor receptor 1)
Species: Homo sapiens
Database: KEA3, STRING.bind library
Content: physical partners from STRING

Interacting proteins (106):
EPN3, EGFR, MAPK14, FGF2, PLCG2, PDGFB, SOS2, PLCG1, PTK2B, FGF5, FLRT2, FGF1, ERBB4, GRB2, FGF9, CNTN4, FGF8, UBC, FGF3, FRS2, SHC1, ERBB3, RPS27A, FGF10, FGF4,
DOK1, FGF23, PDK1, FYN, LRRK1, FGF19, NPTN, GAB1, VEGFC, CTNNB1, ANOS1, NRP1, ERBB2, ENTHD1, KL, LCTL, FGF20, IL17RD, VEGFA, PIK3R1, MAPK1, FGF6, CDK9, FLRT3, SRC,
SOS1, GRAP, MAPK11, GRAPL, UBB, CBLB, UBBP4, DOK2, FRS3, PDGFA, CRKL, PTPN11, YES1, FGF13, RACK1, FGF18, CD2AP, FGF17, SHC2, MAPK3, FRK, PPP3CA, DOK6, NCK2, PTK2,
S100B, PIK3CA, TNK2, KLB, HMGB1, CDH2, GPC1, NCAM1, FGF22, DOK4, CBL, SHC3, SHC4, NCK1, CAV1, FGF7, CNPY1, EPN2, EPHA4, SDC4, DOK5, L1CAM, EPN1, PTPRQ, GRAP2,
FGF21, LCT, CBLC, FGF16, LRRK2, SGCA
